GO term: negative regulation of muscle organ development
Species: Xenopus tropicalis
Database: Gene Ontology annotations
Description: Any process that stops, prevents, or reduces the frequency, rate or extent of muscle development.
Identifier: GO:0048635
Synonyms: down regulation of muscle development; down-regulation of muscle development; downregulation of muscle development
Parent terms: is a regulation of muscle organ development; is a negative regulation of developmental process; is a negative regulation of multicellular organismal process
Regulates: negatively regulates muscle organ development
Child terms with annotated genes: negative regulation of striated muscle tissue development (1)
Aspect: biological process
Evidence codes: ISS sequence or structural similarity

Genes annotated directly (1):
- hes1 (hes family bHLH transcription factor 1): acts upstream of or within, ISS

Further genes annotated to more specific terms (1):
hes4
